# nebivolol pharmacodynamics pathway

Organism: Rattus norvegicus
Source: Rat Genome Database Pathway Ontology annotations
Evidence codes: ISO sequence orthology

The pathway of nebivolol-target interaction and of the biochemical or physiological responses to drug. The drug is a selective antagonist of beta adrenergic type 1 receptor. Genetic variations can cause differences in the response of the organism to the drug.

Genes annotated directly: ISO from SMPDB (59):
- Hcn4 (hyperpolarization activated cyclic nucleotide-gated potassium channel 4)
- Tnni3 (troponin I3, cardiac type)
- Kcnh2 (potassium voltage-gated channel subfamily H member 2)
- Abcc8 (ATP binding cassette subfamily C member 8)
- Atp1a3 (ATPase Na+/K+ transporting subunit alpha 3)
- Atp1a4 (ATPase Na+/K+ transporting subunit alpha 4)
- Tnni1 (troponin I1, slow skeletal type)
- Atp1b3 (ATPase Na+/K+ transporting subunit beta 3)
- Cacna1h (calcium voltage-gated channel subunit alpha1 H)
- Sntb1 (syntrophin, beta 1)
- Cacna2d2 (calcium voltage-gated channel auxiliary subunit alpha2delta 2)
- Tnnc1 (troponin C1, slow skeletal and cardiac type)
- Atp1a2 (ATPase Na+/K+ transporting subunit alpha 2)
- Adrb1 (adrenoceptor beta 1)
- Kcnj11 (potassium inwardly-rectifying channel, subfamily J, member 11)
- Scn5a (sodium voltage-gated channel alpha subunit 5)
- Atp1b4 (ATPase Na+/K+ transporting family member beta 4)
- Atp1b1 (ATPase Na+/K+ transporting subunit beta 1)
- Sntb2 (syntrophin, beta 2)
- Ryr2 (ryanodine receptor 2)
- Cacna1g (calcium voltage-gated channel subunit alpha1 G)
- Kcnj5 (potassium inwardly-rectifying channel, subfamily J, member 5)
- Tnnt1 (troponin T1, slow skeletal type)
- Tnnc2 (troponin C2, fast skeletal type)
- Mylk (myosin light chain kinase)
- Plcb1 (phospholipase C beta 1)
- Kcnk1 (potassium two pore domain channel subfamily K member 1)
- Kcnj8 (potassium inwardly-rectifying channel, subfamily J, member 8)
- Tpm1 (tropomyosin 1)
- Calm1 (calmodulin 1)
- Atp2a2 (ATPase sarcoplasmic/endoplasmic reticulum Ca2+ transporting 2)
- Kcne1 (potassium voltage-gated channel subfamily E regulatory subunit 1)
- Slc8a1 (solute carrier family 8 member A1)
- Atp1a1 (ATPase Na+/K+ transporting subunit alpha 1)
- Tnni2 (troponin I2, fast skeletal type)
- Tnnt3 (troponin T3, fast skeletal type)
- Cacna1c (calcium voltage-gated channel subunit alpha1 C)
- Kcnq1 (potassium voltage-gated channel subfamily Q member 1)
- Atp1b2 (ATPase Na+/K+ transporting subunit beta 2)
- Agtr1a (angiotensin II receptor, type 1a)
- Abcc9 (ATP binding cassette subfamily C member 9)
- Kcnj3 (potassium inwardly-rectifying channel, subfamily J, member 3)
- Cacnb1 (calcium voltage-gated channel auxiliary subunit beta 1)
- Fxyd2 (FXYD domain-containing ion transport regulator 2)
- Dlg1 (discs large MAGUK scaffold protein 1)
- Tnnt2 (troponin T2, cardiac type)
- Kcnd3 (potassium voltage-gated channel subfamily D member 3)
- Prkaca (protein kinase cAMP-activated catalytic subunit alpha)
- Pln (phospholamban)
- Kcne2 (potassium voltage-gated channel subfamily E regulatory subunit 2)
- Snta1 (syntrophin, alpha 1)
- Kcnj4 (potassium inwardly-rectifying channel, subfamily J, member 4)
- Kcna5 (potassium voltage-gated channel subfamily A member 5)
- Chrm2 (cholinergic receptor, muscarinic 2)
- Kcnip2 (potassium voltage-gated channel interacting protein 2)
- Itpr1 (inositol 1,4,5-trisphosphate receptor, type 1)
- Prkar1a (protein kinase cAMP-dependent type I regulatory subunit alpha)
- Tpm2 (tropomyosin 2)
- Kcnj2 (potassium inwardly-rectifying channel, subfamily J, member 2)

Identifier: PW:0001912
Parent terms: is a nebivolol drug pathway
